# TG(20:1(11Z)/20:4(5Z,8Z,11Z,14Z)/22:5(4Z,7Z,10Z,13Z,16Z))

Organism: Homo sapiens
Source: Harmonizome dataset HMDB Metabolites of Enzymes
Set type: metabolite
Association: protein-metabolite associations by manual literature curation
Measurement: association by literature curation

Genes (34):
APOA1 APOA4 APOA5 APOB APOC3 APOE CD36 CEL CES1 CETP CPT1A CPT1B CPT2 DGAT1 DGAT2 LIPA LIPC LIPE LIPF LIPG LPL MGLL MOGAT1 MOGAT2 MOGAT3
MTTP P4HB PLB1 PNLIP PNLIPRP1 PNLIPRP2 PNPLA3 PNPLA4 SLC27A1

Link: http://www.hmdb.ca/metabolites/HMDB50672
